# AIRE (autoimmune regulator)

Organism: Homo sapiens
Source: ChEA3 tissue library, prostate
Content: genes co-expressed with the factor in samples of this tissue

Co-expressed genes (300):
AC008268.2, HLA-DRB9, AC103563.3, IGHVII-44-2, RP11-570J4.2, RP11-570J4.1, CYP4F32P, RP11-218E15.1, CA10, SLC6A10P, BTNL2, AC103563.2, AC136616.1, SPEM1, IGHV3-47, RNASEH1P2, RNASEH1P1, IGHV7-40, ADGRL2, RP11-104C4.6, IGHV3-35, VSTM2A, SOWAHD, IGHVIII-38-1, DSCR4,
RP11-1360M22.2, IGHVIV-44-1, AP001425.14, DHRS2, HOMER2P1, GRIA4, TSPY9, AB019438.66, ID4, ADAM6, MRPL48P1, KRT17P4, SNX18P14, RP11-810K23.6, HGFAC, OR4N4, SPEM2, RP11-294C11.3, TSPY8, XXBAC-BPGBPG24O18.1, RP11-846F4.14, DSCR8, MAGEA11, AC171558.1, FREM3,
CBLN2, NOTCH2P1, AC103563.4, CDH18, RP11-344E13.1, FSTL5, IGSF9, USP9YP33, RP11-197B12.1, RP11-548K12.4, ROBO2, PAX7, IGHVII-1-1, FAM30C, IGHVII-46-1, TSPY10, DOC2GP, RP11-294C11.9, CALML5, PRAME, IGHD3OR15-3A, IGHD3OR15-3B, ZNF734P, PCDHB7, GTF2IP8,
RP11-294C11.11, IGHV3-41, LINGO2, IGHV3-42, TSPY4, RP11-1109M24.12, USP9YP31, PCDH7, MKRN4P, IGHVII-30-1, MEX3A, RP11-598D12.4, OR4N3P, TSPY7P, IGHD2OR15-2A, IGHD2OR15-2B, SHISA8, RAC3, SLC25A15P4, ZNF725P, USP9YP36, CDY19P, ARMH4, RP11-67H24.1, RP11-260A9.1,
FAM171A2, CTD-2533K21.3, ACTR6, LOC102724560, RP11-803B1.2, GTF2IP6, PCDHB15, MDK, PCDH15, CH17-60O17.6, NCOR1P3, OR4Q1P, ASCL1, CTC-360J11.4, RPL7AP69, TLE4, CDY18P, PIANP, ZSCAN31, IGHVIII-20-2, IGHVII-31-1, ERBB4, MCIDAS, ELK2BP, ADAM15,
IGHV3-33-2, MCRIP2P1, PABPC5, AC018696.1, CHRM4, PGRMC1, P4HB, PIK3R1, FOXA1, GOLGA6L16P, DAZ4, EN1, RP11-548K12.8, DLX3, NF1P7, RFPL4A, CTXN1, NF1P6, OR11K1P, OR4N2, IGHVII-33-1, LL0XNC01-240C2.1, PRSS30P, CH17-53B9.2, RP11-2G17.1,
SOHLH2, IGHV2OR16-5, NPIPB7, FBXL16, TMEM121, ENTPD2, IGHV3-37, ADAM30, CTD-2533K21.2, GNAS, AMELY, HNRNPA3P14, OR4M2, SRMS, RP5-874C20.6, SQSTM1P1, PCDH19, SEMA5A, CA8, ZDHHC11, PRSS8, RTN4RL1, KCNH5, GABRQ, TPTE,
CRIP2, GOLGA6L11P, CA15P1, LEF1, CH17-212P11.5, AC006115.6, KCNK13, VN1R71P, GHRH, IGHVIII-44, CTTNBP2, GUCY1B1, DDAH2, TLE1, C17orf58, ERBB3, CDH12, DHX40P1, RP11-145O15.2, AC000095.9, NLGN2, NOTCH3, LY6L, HSFX1, PCDHB13,
GALNT13, CYCSP41, BSNDP4, UMODL1, DAZ3, PCDHB5, SAMD11, TAGLN2, STT3B, UBTF, SPAG6, ZNF726, PREX1, CTC-830E23.1, B3GNT6, PACSIN3, TNK1, ZNF804B, ST8SIA1, CNTN5, RP11-746M1.2, IL17RD, ZNF849P, KB-1572G7.5, DOK6,
NME4, PCDHB8, TSPY15P, H2BW2, BRSK1, TPPP, PVALEF, EFNA4, CAPN5, SMARCC1, ADM5, AC103563.5, CCDC144NL, RP11-420K14.3, SLC35F1, PCDHB2, FRG2JP, RP11-294C11.8, ATP11C, DIPK2A, NXPH1, PRR20A, PRR20B, PRR20D, PRR20E,
PCBP4, VWA2, NCOR1P2, MTCO1P47, FAM30B, SLC9A3P2, RP11-169L17.5, MAGEA9B, AC073464.7, RP11-294C11.1, CSRP2, AMH, CDH24, CXADR, AHRR, RP11-627D16.2, SECTM1, SPATA31C2, ZSCAN1, BSNDP1, AC062016.3, ZNF608, LRRC4C, AC104057.1, ZBTB7B,
AC073464.11, CASP6, ASAP3, RP11-1166P10.7, RP5-837I24.1, KCNK12, HNRNPUL2, RP11-780M14.1, B4GALNT4, RHBDL1, INPPL1, IGSF21, IGHV1-45, RP1-182O16.2, GNAI1, PLCB3, CNGA2, PCDH9, SSR2, IGHV3-29, PCDHB14, PCDHB17P, PTGER4, RP11-1E11.1, RP11-563H6.1
